# activation of MAPKK activity (GO:0000186)

Organism: Danio rerio
Source: FishEnrichr library GO Biological Process GeneRIF Predicted zscore
Set type: genes predicted for the term from their co-expression with genes already linked to it

Genes (112):
- acvr1l (activin A receptor, type 1 like)
- akap12b (A-kinase anchoring protein 12b)
- anln (anillin, actin binding protein)
- apela (apelin receptor early endogenous ligand)
- asb11 (ankyrin repeat and SOCS box containing 11)
- asz1 (ankyrin repeat, SAM and basic leucine zipper domain containing 1)
- atp2b1a (ATPase plasma membrane Ca2+ transporting 1a)
- aurka (aurora kinase A)
- avd (avidin)
- bmp15 (bone morphogenetic protein 15)
- bmp2b (bone morphogenetic protein 2b)
- brd2a (bromodomain containing 2a)
- caprin2 (caprin family member 2)
- ccnd1 (cyclin D1)
- ccne1 (cyclin E1)
- cdc25b (cell division cycle 25B)
- cdh1 (cadherin 1, type 1, E-cadherin (epithelial))
- cdk9 (cyclin dependent kinase 9)
- cdt1 (chromatin licensing and DNA replication factor 1)
- chd7 (chromodomain helicase DNA binding protein 7)
- chd8 (chromodomain helicase DNA binding protein 8)
- cnot8 (CCR4-NOT transcription complex, subunit 8)
- ctcf (CCCTC-binding factor (zinc finger protein))
- ctnna1 (catenin alpha 1)
- ctnnb2 (catenin, beta 2)
- ctsba (cathepsin Ba)
- cyp11a1.1 (cytochrome P450 family 11 subfamily A member 1, tandem duplicate 1)
- cyp26a1 (cytochrome P450 family 26 subfamily A member 1)
- ddx27 (DEAD-box helicase 27)
- ddx39ab (DExD-box helicase 39Ab)
- desi2 (desumoylating isopeptidase 2)
- dhx16 (DEAH-box helicase 16)
- dkc1 (dyskerin pseudouridine synthase 1)
- dtl (denticleless E3 ubiquitin protein ligase adapter)
- elavl1a (ELAV like RNA binding protein 1a)
- epb41l5 (erythrocyte membrane protein band 4.1 like 5)
- epcam (epithelial cell adhesion molecule)
- esco2 (establishment of sister chromatid cohesion N-acetyltransferase 2)
- etv4 (ETS variant transcription factor 4)
- ezh2 (enhancer of zeste 2 polycomb repressive complex 2 subunit)
- fbl (fibrillarin rRNA 2'-O-methyltransferase)
- foxh1 (forkhead box H1)
- foxi1 (forkhead box i1)
- gdf3 (growth differentiation factor 3)
- gdf9 (growth differentiation factor 9)
- gmnn (geminin DNA replication inhibitor)
- gna13b (G protein subunit alpha 13b)
- gspt1l (G1 to S phase transition 1, like)
- hcfc1a (host cell factor C1a)
- hdac1 (histone deacetylase 1)
- her5 (hairy-related 5)
- ippk (inositol-pentakisphosphate 2-kinase)
- irag2 (inositol 1,4,5-triphosphate receptor associated 2)
- jmjd6 (jumonji domain containing 6, arginine demethylase and lysine hydroxylase)
- kri1 (KRI1 homolog)
- ldb1b (LIM domain binding 1b)
- llgl2 (LLGL scribble cell polarity complex component 2)
- lpar2b (lysophosphatidic acid receptor 2b)
- mcu (mitochondrial calcium uniporter)
- metap2b (methionyl aminopeptidase 2b)
- micall2a (mical-like 2a)
- micall2b (mical-like 2b)
- mid1ip1l (MID1 interacting protein 1, like)
- nanog (nanog homeobox)
- ncapd2 (non-SMC condensin I complex, subunit D2)
- ncaph (non-SMC condensin I complex, subunit H)
- ninl (ninein-like)
- nipblb (NIPBL cohesin loading factor b)
- nolc1 (nucleolar and coiled-body phosphoprotein 1)
- nsmaf (neutral sphingomyelinase (N-SMase) activation associated factor)
- nucleolin (nucleolin multifunctional protein)
- pak4 (p21 protein (Cdc42/Rac)-activated kinase 4)
- pcna (proliferating cell nuclear antigen)
- pip5k1aa (phosphatidylinositol-4-phosphate 5-kinase, type I, alpha, a)
- plrg1 (pleiotropic regulator 1)
- pou5f3 (POU domain, class 5, transcription factor 3)
- rac1a (Rac family small GTPase 1a)
- racgap1 (Rac GTPase activating protein 1)
- rarab (retinoic acid receptor, alpha b)
- rbpja (recombination signal binding protein for immunoglobulin kappa J region a)
- ror2 (receptor tyrosine kinase-like orphan receptor 2)
- ruvbl2 (RuvB-like AAA ATPase 2)
- sae1 (SUMO1 activating enzyme subunit 1)
- sall4 (spalt-like transcription factor 4)
- sass6 (SAS-6 centriolar assembly protein)
- slc16a3b (solute carrier family 16 member 3b)
- slc43a1a (solute carrier family 43 member 1a)
- smad5 (SMAD family member 5)
- smarca4a (SWI/SNF related BAF chromatin remodeling complex subunit ATPase 4a)
- snai1a (snail family zinc finger 1a)
- snu13b (SNU13 homolog, small nuclear ribonucleoprotein b (U4/U6.U5))
- snw1 (SNW domain containing 1)
- sox19a (SRY-box transcription factor 19a)
- sox19b (SRY-box transcription factor 19b)
- sox3 (SRY-box transcription factor 3)
- sp5l (Sp5 transcription factor-like)
- ssrp1a (structure specific recognition protein 1a)
- tbp (TATA box binding protein)
- tbx16 (T-box transcription factor 16)
- tdgf1 (teratocarcinoma-derived growth factor 1)
- tjp3 (tight junction protein 3)
- tmprss4a (transmembrane serine protease 4a)
- tnpo2a (transportin 2a)
- tor1 (torsin family 1)
- tp53 (tumor protein p53)
- ttk (ttk protein kinase)
- uhrf1 (ubiquitin-like with PHD and ring finger domains 1)
- vgll4l (vestigial like 4 like)
- vox (ventral homeobox)
- vrtn (vertebrae development associated)
- wdr18 (WD repeat domain 18)
- znf574 (zinc finger protein 574)
